# chordate embryonic development (GO:0043009)

Organism: Danio rerio
Source: FishEnrichr library GO Biological Process 2018
Set type: genes annotated to a Gene Ontology biological process

Genes (51):
abcc6a, ambra1a, ambra1b, bcl2l16, bcor, cdh2, dhx34, dio2, dio3a, dio3b, dnm2a, dnm2b, fgf8a, gas7a, gata1a, gdf6a, grk3, hdac1, igf1ra, igf1rb, insra, insrb, kcnh1a, kcnh1b, mpi,
nbas, nc.rny1, notch1a, nr3c1, ocrl, orc1, pappab, pax1b, pdcd10a, pdcd10b, prdm1a, rarga, rbm22, rnf170, rpl36a, rpl5a, rpl6, rplp0, rps15a, rps3a, rps7, sinup, slc41a1, smtnl2, susd4,
tp53bp2a
